Organism: Mus musculus
Source: miEAA, GO Annotations indirect mature

microRNAs (2):
mmu-miR-23b-3p, mmu-miR-501-3p

microRNA set: modified amino acid binding (GO:0072341)
